GO term: positive regulation of heterochromatin formation
Species: Candida albicans SC5314
Database: Gene Ontology annotations
Description: Any process that activates or increases the frequency, rate or extent of heterochromatin formation.
Identifier: GO:0031453
Synonyms: positive regulation of heterochromatin assembly; up regulation of heterochromatin formation; up-regulation of heterochromatin formation; upregulation of heterochromatin formation
Parent terms: is a regulation of heterochromatin formation; is a positive regulation of cellular component biogenesis; is a positive regulation of heterochromatin organization
Regulates: positively regulates heterochromatin formation
Aspect: biological process
Evidence codes: IEA electronic annotation

Genes annotated directly (1):
- ESA1 (NuA4 histone acetyltransferase complex catalytic subunit): acts upstream of or within, IEA
